Organism: Homo sapiens
Source: Harmonizome dataset Pathway Commons Protein-Protein Interactions
Set type: interacting protein
Association: protein-protein associations from low-throughput or high-throughput protein-protein interaction data
Measurement: association by data aggregation

Genes (99):
TRBV12-3, DYSF, CLGN, FOXM1, SSR4, MESD, SHH, CKAP4, ACBD3, SEC61A1, RAB5IF, EGFR, SEH1L, BSG, UGGT2, SEL1L, LMAN2, SYVN1, TRBC1, PHB1, NGLY1, HSPA5, PRKCSH, UBC, PPIB,
RHOC, ATL3, SMAD2, ERGIC2, SUN1, SNRPD2, DERL2, ATP2A2, SERPINA1, VCP, CREB3, TRPV1, SERPINI1, VHL, CLN5, SERPINH1, PGRMC1, KIR3DL1, MEP1B, SREBF2, DHCR24, HSPH1, ITGB2, HM13, HYOU1,
HIF1A, FBXO6, CHAF1B, AUP1, ZNF512B, RNF5, CALR, ITGAL, ACVR1B, RBX1, DCSTAMP, LMAN1, FAF2, ASGR2, SDF2L1, KIR3DL2, RPN1, NUP210, TRPV4, CAPN1, ATP2A3, UBE2J1, SDF2, CPNE6, GANAB,
AP1M1, IHH, CTSD, EIF6, ITM2B, DNAJB11, NRF1, FOXRED2, CHI3L2, ITGB3BP, DHH, PDIA3, CERCAM, LDLR, ERGIC3, HSP90B1, EGLN3, UGGT1, PLOD2, COLGALT1, TMEM38B, EGLN1, CLN6, ERLEC1

Gene list: OS9
osteosarcoma amplified 9, endoplasmic reticulum lectin. This gene encodes a protein that is highly expressed in osteosarcomas. This protein binds to the hypoxia-inducible factor 1 (HIF-1), a key regulator of the hypoxic response and angiogenesis, and promotes the degradation of one of its subunits. Alternate transcriptional splice variants, encoding different isoforms, have been characterized. [provided by RefSeq, Jul 2008] (NCBI Entrez Gene Database, 10956)
Link: http://www.ncbi.nlm.nih.gov/gene/10956
